Organism: Homo sapiens
Source: Gene Ontology annotations
Aspect: molecular function
Evidence codes: IBA biological aspect of ancestor; IDA direct assay; IEA electronic annotation; IMP mutant phenotype; ISS sequence or structural similarity; NAS non-traceable author statement; TAS traceable author statement

Genes annotated directly (39):
- DDX41: enables, IDA (part of cGAS/STING signaling pathway; occurs in cytosol; directly positively regulates signaling adaptor activity) PMID:35613581; IEA; IBA
- SKIC2 (SKI2 subunit of superkiller complex): enables, TAS PMID:7610041; IEA; IBA
- DDX17: enables, TAS PMID:8871553; IEA; IBA
- DHX58: enables, IMP PMID:19211564; IEA
- SNRNP200 (small nuclear ribonucleoprotein U5 subunit 200): enables, IDA PMID:23045696; IDA PMID:35241646; TAS; IEA; 1 more
- DDX5: enables, NAS PMID:1996094; IMP PMID:21343338; IEA; IBA
- DDX43: enables, TAS PMID:10919659; IEA; IBA
- DDX6: enables, TAS PMID:1579499; IEA
- DHX38: enables, TAS; IEA
- DDX42: enables, IDA PMID:16397294; IEA; IBA
- DHX15: enables, IDA PMID:32179686; TAS PMID:7935475; IEA
- DHX30: enables, IDA PMID:29100085; IEA; IBA
- DHX36: enables, IDA PMID:14731398; IDA PMID:18842585; IDA PMID:21846770; IEA; 1 more
- EIF4A3 (eukaryotic translation initiation factor 4A3): enables, IDA PMID:10523622; IEA; IBA
- HELZ2: enables, IDA PMID:37602378
- DDX46: enables, TAS; IEA; IBA
- G3BP1 (G3BP stress granule assembly factor 1): enables, IDA PMID:9889278; TAS PMID:9889278; IEA; IBA
- UPF1: enables, IDA PMID:12554878; IDA PMID:21419344; IEA; IBA
- DDX39B: enables, IDA PMID:17562711; IDA PMID:18593880; TAS PMID:7601445; IEA; 1 more
- DDX56: enables, TAS PMID:10749921; IEA; IBA
- DDX25: enables, IEA; ISS; IBA
- MOV10L1: enables, NAS PMID:11279525; ISS
- MTREX: enables, IDA PMID:29844170; IDA PMID:29906447; IEA; IBA
- DHX9: enables, IDA PMID:28221134; TAS PMID:8690889; TAS PMID:9111062; IEA; 2 more
- DDX18: enables, TAS PMID:8861962; IEA; IBA
- DHX8: enables, TAS PMID:7935475; IEA; IBA
- DDX23: enables, TAS PMID:9409622; TAS
- SUPV3L1: enables, IDA PMID:19509288; IEA
- DDX54: enables, IDA PMID:12466272; IEA; IBA
- RIGI (RNA sensor RIG-I): enables, IMP PMID:19211564; IEA
- DDX21: enables, IMP PMID:25470060; IDA PMID:28790157; TAS PMID:8614622; IDA PMID:9461305; 2 more
- DDX3X: enables, IDA PMID:21589879; IDA PMID:31575075; TAS PMID:9381176; IEA; 1 more
- DHX16: enables, TAS PMID:9547260; TAS; IEA
- IFIH1: enables, IMP PMID:19211564; IEA
- DDX10: enables, TAS PMID:8660968; IEA; IBA
- DDX20: enables, TAS PMID:10383418; IEA; IBA
- DDX1: enables, IDA PMID:12183465; IDA PMID:18710941; IEA; IBA
- DDX24: enables, NAS PMID:10936056; IEA; IBA
- DDX49: enables, IDA PMID:29618122; IEA; IBA

Genes annotated directly: enables, IEA; IBA (17):
DDX19A, DDX19B, DDX27, DDX28, DDX31, DDX39A, DDX3Y, DDX4, DDX47, DDX50, DDX51, DDX52, DDX53, DDX55, DDX59, EIF4A1, EIF4A2

Genes annotated directly: enables, IEA (16):
HELZ, DHX29, DHX34, DHX35, AQR, DHX37, FANCM, DDX60, DHX32, TDRD12, DDX60L, TDRD9, DHX40, DHX57, YTHDC2, DHX33

Complexes and other annotated entities (9):
- ALYREF (Aly/REF export factor): enables, NAS PMID:37020021
- Nuclear exosome targeting complex: enables, NAS PMID:21855801
- Poly(A) tail exosome targeting complex, RBM26 variant: enables, NAS PMID:35048984
- Poly(A) tail exosome targeting complex, RBM27 variant: enables, NAS PMID:35048984
- TRAMP complex, TENT4A-ZCCHC7 variant: enables, NAS PMID:21855801
- TRAMP complex, TENT4B-ZCCHC7 variant: enables, NAS PMID:21855801
- U4/U6.U5 small nuclear ribonucleoprotein complex: enables, NAS PMID:30975767
- UPF core mRNA surveillance complex, UPF3A variant: enables, NAS PMID:19503078
- UPF core mRNA surveillance complex, UPF3B variant: enables, NAS PMID:19503078

Further genes annotated to more specific terms (2):
- IGHMBP2 (immunoglobulin mu DNA binding protein 2)
- MOV10

GO term: RNA helicase activity
Unwinding of an RNA helix, driven by ATP hydrolysis.
Identifier: GO:0003724
Synonyms: ATP-dependent RNA helicase activity
Parent terms: is a helicase activity; is a ATP-dependent activity, acting on RNA; is a catalytic activity, acting on RNA
Child terms with annotated genes: 5'-3' RNA helicase activity (4); 3'-5' RNA helicase activity (8)
